Set: PMC2907165__F1
Species: Homo sapiens
Database: Harmonizome dataset PFOCR Pathway Figure Associations 2023
Description: Type I IFN Signaling (Pathway Figure Optical Character Recognition, )
Study: PMC2907165
Link: https://pfocr.wikipathways.org/figures/PMC2907165__F1.html
Set type: pathway

Genes (13):
VAV1, MTOR, CRKL, IRF9, IRS2, TYK2, STAT2, JAK1, RAC1, IFNAR2, STAT1, IFNAR1, IRS1
